# aerobic respiration (GO:0009060)

Organism: Caenorhabditis elegans
Source: WormEnrichr library GO Biological Process AutoRIF
Set type: genes linked to the term through PubMed papers that mention both

Genes (27):
mdt-15, blmp-1, mai-1, hif-1, mai-2, isp-1, haf-1, acy-3, skn-1, aak-2, pdr-1, F15E6.3, glr-1, dve-1, pdk-1, sup-26, sbp-1, sir-2.1, nhr-49, mif-3, egl-9, pmk-1, daf-2, clk-1, rrf-1,
daf-16, hsp-6
